Abnormality of thalamus morphology
Homo sapiens, DisGeNET, all sources

UMLS: C4021243
Class: Anatomical Abnormality

Score 0.1 to 0.3 (10):
- NDUFB8 (NADH:ubiquinone oxidoreductase subunit B8)
- NDUFS2 (NADH:ubiquinone oxidoreductase core subunit S2)
- RANBP2 (RAN binding protein 2)
- SCP2 (sterol carrier protein 2)
- SURF1 (SURF1 cytochrome c oxidase assembly factor)
- SCO2 (synthesis of cytochrome C oxidase 2)
- TUBB3 (tubulin beta 3 class III)
- NDUFAF3 (NADH:ubiquinone oxidoreductase complex assembly factor 3)
- SETD5 (SET domain containing 5)
- COASY (Coenzyme A synthase)
